Organism: Xenopus laevis
Source: Gene Ontology annotations
Aspect: biological process
Evidence codes: IEA electronic annotation; ISS sequence or structural similarity

Genes annotated directly (4):
- galk1.L (galactokinase 1 L homeolog): acts upstream of or within, IEA
- galk2.L (galactokinase 2 L homeolog): acts upstream of or within, IEA
- pomk.L (protein-O-mannose kinase L homeolog): acts upstream of or within, ISS
- rbks.L (ribokinase L homeolog): acts upstream of or within, IEA

GO term: carbohydrate phosphorylation
The process of introducing a phosphate group into a carbohydrate, any organic compound based on the general formula Cx(H2O)y.
Identifier: GO:0046835
Parent terms: is a carbohydrate metabolic process; is a phosphorylation
